Organism: Caenorhabditis elegans
Source: WormEnrichr library Coexpression Predicted GO Molecular Function 2018
Set type: genes predicted for the term from their co-expression with genes already linked to it

Genes (122):
aat-3 abl-1 aex-3 alg-1 alg-2 arl-6 atf-2 atf-6 cam-1 cbp-1 cdc-25.2 ceh-20 ceh-44 ceh-48 cest-17 cfi-1 cfz-2 chd-3 cht-1 cst-1 cst-2 cwn-1 daf-19 daf-3 dep-1
dlg-1 dpy-27 dsh-1 ebax-1 efn-4 egl-27 egl-30 egl-46 epg-7 eya-1 F14B4.1 F40F4.7 F47G4.4 fox-1 gap-2 gex-2 gldi-4 grdn-1 hbl-1 hlh-2 hmg-1.2 hmp-1 hsp-3 hst-3.2 ife-4
inx-3 jmjd-3.1 kin-32 klc-2 kpc-1 ldb-1 let-19 let-526 lgl-1 lin-17 lrk-1 madd-2 magi-1 mapk-15 mbk-2 mec-8 mig-10 mig-15 myrf-2 nab-1 nhr-25 nono-1 nrde-3 nsy-1 ogt-1
osg-1 pac-1 pak-1 pbrm-1 peli-1 pha-4 pkn-1 pop-1 pros-1 ptp-3 ptrn-1 R09E10.5 rabr-1 rga-2 rga-9 rpm-1 sam-10 sdc-3 set-16 sli-1 sma-9 snf-1 snx-27 sop-2 sor-1
src-1 sup-12 sup-26 swan-1 syd-1 syd-2 syd-9 syg-2 T05A7.11 tbb-4 ttx-1 ttyh-1 unc-37 unc-5 unc-51 unc-73 unc-75 vab-1 vab-15 wnk-1 wts-1 zfp-1

Set: glutamate receptor binding (GO:0035254)
